# GPX4

Organism: Homo sapiens
Source: miEAA, miRTarBase mature

microRNAs (2):
hsa-miR-124-3p hsa-miR-26b-5p
